Transcription factor: FOXD3 (forkhead box D3)
Organism: Homo sapiens
Source: ChEA3, GTEx co-expression library
Content: the 300 genes whose expression follows the factor's most closely across GTEx samples

Co-expressed genes (300):
FOXD3-AS1, SORCS1, GAS2L3, GFRA3, BMP8B, COL28A1, LGI4, PMP22, PRIMA1, EGFL8, PLEKHA4, MIA, SOX10, ARHGEF10, CDH19, LMO7DN, ITGB8, WNT6, SEMA3B, APOD, PRX, AHNAK, SYT10, EHBP1, INSC,
CHL1-AS2, CLDN19, LMTK1, NEK1, SCN7A, DHH, NGFR, HSPA12A, ANGPTL7, SHC4, GLI1, NCMAP, CHL1-AS1, DCLK3, ITGA6, ARHGAP19, STARD13, MPZ, KANK4, BIRC7, LMO7DN-IT1, AHR, DRP2, ABCA8, LCTL,
OR6B2, TMPRSS5, FIGN, LINC02529, SBSPON, EPB41L2, VWA1, IL17B, INF2, SFRP5, ITGB4, XKR4, MICALL2, SPTBN5, ST6GALNAC2, SEMA4C, CNTF, ENTPD2, THSD7A, SLC25A48, PTPDC1, KIF19, ARHGAP39, CAHM, OR6B3,
PAPLN, COL6A4P1, RHBDF1, CHL1, PRRG3, SMCO3, GJC3, KCNK12, SECISBP2L, LINC02567, SH3PXD2A, SLC2A1, FOXD2, ABCA10, NRBP2, GAB1, PRICKLE1, CYP2U1, EMILIN3, PLEC, SHH, IGFBP6, PLXNB3, ZDHHC8, CASKIN2,
VIT, GNRH1, MIR657, EBF2, PTCH1, FLNB, TMEM215, SAMHD1, AKAP19, USP53, TLDC2, PDGFRL, LINC01028, NR2F2, MEOX2, IL34, FER, LTBP4, PHLDA3, EXOSC10, GRIK3, FGFBP2, RDH10-AS1, MATN2, AFAP1L2,
ARHGEF26, TLE1, TSPAN11, ARHGEF37, DMD, LINC01987, IL9, IL1RAPL1, TENM3-AS2, FMNL3, SPTBN1, SLC22A3, CAB39L, SEMA5A, GFRA1, EGR2, CYB5R2, ITPRID2, STARD9, EXTL1, NRIP2, TSPAN15, CDH7, SORCS2, DACT1,
ADD3, DAG1, LRCH3, PLAG1, PTGFR, KIAA1755, ABCA9, SH3TC2-DT, CADM4, FIBIN, VIM, PTPRU, ADAMTS14, TET1, TNS3, SAP30BP, WDR86, MFAP5, KCNMB4, MXRA8, NRP2, PRELID3A, PLSCR4, FGF4, TJP1,
SCUBE1, CUEDC2, BICD1, RDH10, GAL3ST1, BNC2, PROS1, KLHL29, SFRP4, ENPP6, PARD3B, NR2F2-AS1, LGI2, PHLDB1, PIK3R1, LINC00924, OR2AT4, SH3TC2, GSN-AS1, ENDOD1, SCN9A, ARHGAP42, SIPA1L2, SBF1P1, TAFA5,
FLRT2, SPARC, ADCY3, SGCB, PTCH2, GULP1, CLCN2, SPRY2, SFSWAP, SH3D19, PODNL1, PDZRN4, HSPG2, LHCGR, TAX1BP3, EVC, VPS13C, RHOJ, ASPA, PDLIM4, KLRG2, UACA, CTNNAL1, SESN3, DENND6A,
OLFML2A, C12orf56, DLEU7, FXYD1, LRRC8B, PLLP, ZBTB37, FAM178B, MYOC, S100B, NDRG1, PODN, RTKN, FRMD8, TERF1, MATN3, RGL1, BBS2, TEAD1, ARHGAP31-AS1, ERBB3, ANKRD50, KCNQ1OT1, DICER1, TMOD2,
C1orf198, SHISA3, ADAMTS9-AS2, SLC66A3, CLDN20, CTNNA1, FZD1, LINC02181, THBS4, FOXE3, RAB3IL1, FOXD2-AS1, ZNF536, SPHK1, KCTD9, CD81, PTPRS, TAB1, CADM2-AS2, PCOLCE-AS1, PRMT2, EFS, MACC1-AS1, LINC00462, MAP3K11,
NRXN1, ARHGEF40, TRIB2, ABCA6, PTPN9, PDZD2, ARHGAP15, SENP7, RASGEF1C, ZMAT1, SLIT2, FAM180B, MAPK8IP1, TTC21B, RBMS3, NEGR1, MBOAT1, MIR4500HG, PLEKHA7, LINC01310, L1CAM, KCTD12, NUMBL, MAP4K5, EVI5
